Organism: Mus musculus
Source: miEAA, miRTarBase mature

microRNAs (1):
- mmu-miR-129-5p

microRNA set: Gm13611
